Organism: Rattus norvegicus
Source: miEAA, GO Annotations indirect mature

microRNAs (1):
rno-miR-18a-5p

microRNA set: histone H4R3 methyltransferase activity (GO:0044020)
